Organism: Drosophila melanogaster
Source: Alliance of Genome Resources curated wild-type expression

Genes expressed here (4):
- htl (heartless): (embryonic stage 13, RNA in situ) PMID:8330538
- Con (Connectin): (embryonic stage, immunohistochemistry) PMID:1505024; (embryonic stage, RNA in situ) PMID:1505024
- drl (derailed): (embryonic stage 15, RNA in situ) PMID:8787750; (embryonic stage 15, immunohistochemistry) PMID:8787750; 6 more
- ap (apterous): (embryonic stage, in situ reporter) PMID:1524829

Structure: muscle cell of abdominal 7 lateral transverse muscle 3
Any muscle cell (FBbt:00005074) that is part of some abdominal 7 lateral transverse muscle 3 (FBbt:00058749).
Identifier: FBbt:00000948
Synonyms: A7 LT3 cell
Parent terms: is a muscle cell of A1-7 lateral transverse muscle 3; is a abdominal 7 lateral transverse muscle cell; part of abdominal 7 lateral transverse muscle 3
